Disease: nephrotic syndrome type 2
Species: Drosophila melanogaster
Database: Alliance of Genome Resources disease annotations
Description: A familial nephrotic syndrome characterized by steroid resistance and childhood onset of proteinuria, hypoalbuminemia, hyperlipidemia, and edema that has material basis in homozygous or compound heterozygous mutation in the NPHS2 gene encoding podocin on chromosome 1q25-q31.
Identifier: DOID:0080379
Synonyms: NPHS2; NPHS2-related condition; SRN1; steroid-resistant nephrotic syndrome; steroid-resistant nephrotic syndrome, autosomal recessive; steroid-resistant nephrotic syndrome, familial idiopathic
Parent terms: is a autosomal recessive disease; is a focal segmental glomerulosclerosis; is a familial nephrotic syndrome
Evidence codes: IEA electronic annotation

Associated genes (2):
- AnxB9 (Annexin B9): marker via orthology, IEA based on ANXA5 (Hsa)
- CG42540 (uncharacterized protein): implicated via orthology, IEA based on NPHS2 (Hsa)
